# CODAS syndrome

Organism: Mus musculus
Source: Alliance of Genome Resources disease annotations
Evidence codes: IEA electronic annotation

A syndrome characterized by developmental delay, and cerebral, ocular, dental, auricular, and skeletal anomalies that has material basis in homozygous or compound heterozygous mutation in LONP1 on 19p13.3.

Associated genes (1):
- Lonp1 (lon peptidase 1, mitochondrial): implicated via orthology, IEA based on LONP1 (Hsa), Lon (Dme)

Identifier: DOID:0111274
Synonyms: cerebral, ocular, dental, auricular, and skeletal anomalies syndrome; cerebral, ocular, dental, auricular, and skeletal syndrome; cerebral, ocular, dental, auricular, skeletal anomalies syndrome; cerebro-oculo-dento-auriculo-skeletal syndrome; LONP1-RELATED CONDITION
Parent terms: is a autosomal recessive disease; is a syndrome; is a osteochondrodysplasia; is a Congenital Hip Dislocation; is a Growth Disorders; is a Eye Abnormalities; is a Craniofacial Abnormalities; is a Tooth Abnormalities
